Organism: Homo sapiens
Source: Enrichr library BioPlex 2017
Set type: proteins that physically interact with the named protein or belong to its complex
Resource: http://bioplex.hms.harvard.edu/

Genes (11):
- APOBEC3D (apolipoprotein B mRNA editing enzyme catalytic subunit 3D)
- GPN3 (GPN-loop GTPase 3)
- P4HA2 (prolyl 4-hydroxylase subunit alpha 2)
- PIH1D1 (PIH1 domain containing 1)
- POLR1C (RNA polymerase I and III subunit C)
- POLR2E (RNA polymerase II, I and III subunit E)
- POLR3D (RNA polymerase III subunit D)
- POLR3E (RNA polymerase III subunit E)
- POLR3GL (RNA polymerase III subunit GL)
- PPP1CC (protein phosphatase 1 catalytic subunit gamma)
- UXT (ubiquitously expressed prefoldin like chaperone)

Gene set: POLR3B
